PPP1R17 (Homo sapiens): relations recorded in curated interaction databases

PPP1R17 interacts with APBA1 (HPRD) [PMID 12093160]; APP (BioGRID) [PMID 21832049]; BRCA2 (BioGRID) [PMID 27433848]; FBXO7 (BioGRID) [PMID 27503909]; PRKACA (HPRD) [PMID 10051666]; PRKG1 (HPRD) [PMID 10051666].